Organism: Bos taurus
Source: Gene Ontology annotations
Aspect: biological process
Evidence codes: IEA electronic annotation; ISS sequence or structural similarity

Genes annotated directly (4):
- ADGRG1 (adhesion G protein-coupled receptor G1): involved in, IEA
- DAB2IP (DAB2 interacting protein): involved in, IEA
- MBOAT7 (membrane bound O-acyltransferase domain containing 7): involved in, ISS
- RELN (reelin): involved in, IEA; ISS

GO term: layer formation in cerebral cortex
The detachment of cells from radial glial fibers at the appropriate time when they cease to migrate and form distinct layer in the cerebral cortex.
Identifier: GO:0021819
Parent terms: is a anatomical structure formation involved in morphogenesis; part of cerebral cortex radial glia-guided migration
